Slc17a7
Mus musculus, miEAA, miRTarBase mature

microRNAs (5):
mmu-miR-1306-5p mmu-miR-17-5p mmu-miR-1199-5p mmu-miR-301b-3p mmu-miR-19b-3p
